Organism: Mus musculus
Source: miEAA, miRTarBase mature

microRNAs (11):
- mmu-miR-466l-5p
- mmu-miR-466k
- mmu-miR-129-1-3p
- mmu-miR-466d-5p
- mmu-miR-129-2-3p
- mmu-miR-1896
- mmu-miR-466f
- mmu-miR-3085-3p
- mmu-miR-3064-5p
- mmu-miR-466i-5p
- mmu-miR-466f-5p

microRNA set: Pogk
